# PBX1

Organism: Homo sapiens
Source: miEAA, miRTarBase mature

microRNAs (14):
- hsa-miR-6882-3p
- hsa-miR-617
- hsa-miR-149-5p
- hsa-miR-3074-5p
- hsa-miR-877-3p
- hsa-miR-196b-5p
- hsa-miR-198
- hsa-miR-6727-3p
- hsa-miR-6747-3p
- hsa-miR-4722-3p
- hsa-miR-1247-3p
- hsa-miR-124-3p
- hsa-miR-21-5p
- hsa-miR-6505-3p
